Organism: Mus musculus
Source: Enrichr library TargetScan microRNA 2017
Set type: predicted targets of a microRNA
Resource: http://www.targetscan.org/

Genes (615):
Rab3gap1, Nfx1, Ptgfrn, Pou4f1, Tle3, Kif3a, Plxna1, Desi1, Ilf3, Nfia, Samd12, Nt5c2, Sh2b1, Rtn3, Ccdc83, Adamts2, Arfip2, RNASE7, Slc38a7, Exd2, Atp2b4, Nalf2, C1ORF21, Sox4, Mrpl58,
Setd1b, Prrg4, B3gnt2, Ube3b, Mllt1, Polr2m, Rsrc1, Zdhhc15, Zc3hav1, Pcdh20, Clasp2, Zdhhc5, Crebl2, Pard3b, Gstm5, Notch1, Zmiz1, Oxsr1, Zfp148, C6ORF106, Wdr72, Bdnf, Atp5if1, USP6, Zmat3,
Nipa1, Alx4, Fry, Rps24, Bahcc1, Zscan12, Masp1, Tor1aip2, Syt15, Tmem33, Cdk6, Usp36, Cfap263, Zfp365, Socs2, Cebpb, Tbc1d30, Syt2, Rims1, Ccnd2, Prkci, Dis3, Irs2, Csgalnact1, Peg10,
Fbxl20, Phyhipl, C5ORF24, Ska3, Get1, Zfp185, Cttn, Hoxa2, Abhd6, Grpel2, Sv2b, Slc5a3, Agfg1, Rbpms2, Wwc2, Wwp1, Dzip1, Zcchc14, Cacna1e, Dicer1, Ammecr1, Yaf2, Ano6, Me1, Klhl42,
Lsm5, Rab11a, Ammecr1l, Mfsd11, Fnbp1, Slc38a4, Erich3, Fam78a, Slc25a33, Dcun1d3, Kdm2a, Atp6v0d2, Sall1, Tmem234, Gxylt1, Pnma8a, Bltp3a, Adat2, Kif24, Mief1, Cnksr3, Itm2c, Rimbp2, Trpc5, Bnc2,
Flna, Mcam, Abhd17b, Chmp1b, Cyp51, Zkscan7, Nsun4, Vnn1, Ophn1, Kin, Camk2a, Phc2, Rhobtb3, Tmem201, Arrb1, Sh3pxd2a, Nedd8, Zfp3, Sox8, Fnbp1l, Osbpl11, Lrp8, Bclaf1, Arhgef7, Taf5,
Zfp532, Svil, Hunk, ZNF282, Uvrag, Slc35b3, Atpsckmt, Cbx7, Nbr1, Fkbp9, Shisa9, Rora, Cxxc1, Smc5, Il6ra, Ago4, C4ORF46, Drosha, C7ORF73, Pdk1, Nalf1, Prkn, Jarid2, Tlx3, Csrnp3,
Coro1c, Cnot10, UTP14C, Scnn1a, Pak5, Myt1l, Atrnl1, Gabrg1, Ethe1, Greb1, Rbmxl1, Slc12a1, Wnt10b, Ttbk1, Chmp7, Muc20, Bcl11a, Atp2b2, Zic5, A1cf, Marchf5, Anp32b, Rnf144a, Sec22a, Tmem50b,
Usp6nl, Krt34, Fzd2, Cobll1, Dlx1, B4galt6, Fcmr, C5ORF22, Gins3, Gap43, Ist1, Bckdhb, Olfm1, Zbtb8os, Wdr64, Srgap3, Heca, Gpc6, Adgrl1, Fam135a, Fhip2a, Cped1, Vezf1, Ubr2, Tenm1,
Plxna4, Cep20, Dcaf10, Pitpnm3, Ddr1, Ppp1r9a, Tmt1a, Ssh2, Plpp3, Cbx6, Epm2aip1, Pgm5, Lgi2, Cycs, Slc7a1, Gga2, Brms1l, Mapk1ip1l, Neurl4, Plcd1, Slc22a3, Myzap, App, Glcci1, Mapre3,
Jakmip3, Mdga1, Tbc1d2, Ankrd27, Msi2, Alox5ap, Prxl2a, Cdx1, Itsn1, Stau2, Timd4, Prkcb, Npsr1, Pwwp2b, Mecp2, Gpr37l1, Chst10, Mob1b, Rps6ka1, Rhobtb1, Zbtb4, Txnl4b, Egr2, Nat9, Ube2w,
Ache, Ank, Xdh, Pan3, Cdc42bpb, Cyp2u1, Cdnf, Gpm6b, Meis2, Bach1, Adamts9, Hspa12a, Gabrp, Strn, Rnf24, Ywhag, Gab1, Plekhm1, Pacsin2, Pianp, Lmln, Hey1, Sned1, Sez6l, Arhgap28,
Mbd1, Ppp1r15b, Lrp12, Vps39, Aqp4, Api5, Txnip, Tnfaip8l3, Asap2, Fbrsl1, Foxp4, Tmx1, Riok3, Rps6ka2, Col8a2, Lin54, Pmepa1, Fam217b, Pias3, Zfp770, Rassf3, Rhoq, Abca1, Ssbp4, Satb2,
Lmx1b, Swt1, Tmem47, Smad2, Ipmk, Fam199x, Crtc1, Ncam1, Kctd16, Gspt2, Tpp1, Tuba1c, Pml, Fcer1g, Arfip1, Efna2, Tbc1d9, Ptprd, Vta1, Trim9, KRT37, Brd4, Arl14ep, Usp32, Patl1,
Enox2, Krt28, Tmem106b, Ajap1, Rbm33, Gpr19, Zbtb20, Dock3, Foxp1, Wscd1, Lactb, Dhrs9, Atp6v1c1, Fbxl17, Asap1, Osbpl10, U2surp, Nav2, Wasf1, Ctxn2, Vav2, Cirbp, KIAA1958, Ehmt1, Lipe,
Gzf1, Dapk1, Arhgef12, Riox2, Dtna, Scamp3, Rexo2, Eloc, Ccer1, Adam22, Pde6g, Scai, KIAA0895, Parva, Tardbp, Setbp1, Slc25a36, Fchsd2, Fem1c, Pfdn4, Pdzd2, Slc12a5, Sh3tc2, Ppme1, Rfx7,
Pfdn1, Agps, Ptgs2, Khdc4, Rhbdd1, Ap1g1, Cdon, Ccdc170, Rsph14, Cmtm4, C11ORF87, Frem1, Uck2, Slc16a2, Mipol1, Tmem229b, Trim67, Foxk2, Clspn, Ikzf2, Prune2, Actbl2, Snai3, Tbc1d15, Rapgefl1,
Wwc1, Msantd4, Maf, Phactr2, Gm50487, Ing5, Mcts1, Gpd2, Nrcam, Bcl11b, Mib1, Smarce1, Lbh, Sema3e, Rab3b, Tbc1d19, Zxdc, Rnf139, Pigk, Als2cl, Mtap, Rnf122, Mllt6, Chl1, Rwdd4a,
Mfap3l, Grm5, Cask, Svep1, St6galnac6, Mbd4, Pcdhb6, Cmpk1, Seh1l, Vangl1, Ralgapa1, Dcaf7, Eef2k, Ebf1, Uba2, Wnt5a, Syk, Gfra1, Fzd5, Rc3h1, Gpr179, Mafg, C18ORF25, Xpr1, CLLU1,
Rptor, Pcsk2, Dok6, Phtf2, Hycc2, Cux2, Sox5, Vsig10, Bcr, Cdkn2c, Kif5c, Bmpr2, Arfgef2, Irs1, Ager, Fam234b, Alkbh5, Crkl, Tjp1, Mef2a, Tmod2, Cmklr1, Megf10, Micall1, Slco2a1,
Bhlhe41, Sash1, Six4, Mapre2, Eif4e3, Tmie, Cggbp1, Wdr33, Pecam1, Zcchc24, Mafb, Zfp664, Afdn, Cux1, Man2a2, Slc7a14, Wiz, Eras, Vamp1, Tmem127, Mbp, Erln, Larp4, Zscan2, Derl1,
Mbd2, Faxc, Pex12, Lrrc8a, Pi4ka, Pard6g, Snx13, Trim14, Mylip, C1ORF131, Slc9a8, Dkk2, Nhlrc2, Srgap2, C2cd4a, Tomm20, Chmp5, Fbxo21, Hpcal1, Zfhx3, Pip4k2c, Cnot6l, Cwc25, Zmynd8, Map3k12,
Dgke, Fjx1, N4bp2, ZNF384, Bend3, Epha7, Col5a1, Gosr1, Camk2d, Dhcr24, Aldob, Evpl, Traf3, Pth2r, Rap1gds1, P4htm, Slco4c1, Polr2l, Ankrd33b, Egr1, Pknox2, Gart, Vax1, Fubp3, Ipo8,
Fanci, Ubqln4, Srp9, Epas1, Abhd15, Baz1b, St3gal2, Pdk3, Prkcg, Dlat, Fn3krp, Rab8b, Prdm13, Ndst1, Ahcyl2, Mynn, Zfp445, Uaca, Mesd, Camkk2, Btf3l4, Tet3, Glmp, Lurap1, Adra2a,
Pigm, Cmpk2, Klhl29, Inava, Pdlim5, Lamc1, Gimap1, C12ORF29, Kcne1, Iffo2, Fgf12, Mtcl1, Usb1, Atg13, Magi3

Gene set: mmu-miR-191
